Organism: Drosophila melanogaster
Source: Gene Ontology annotations
Aspect: molecular function
Evidence codes: ISS sequence or structural similarity

Genes annotated directly (1):
- CG18473 (uncharacterized protein): enables, ISS

GO term: N-acetyltaurine hydrolase activity
Catalysis of the reaction: N-acetyltaurine + H2O = acetate + taurine.
Identifier: GO:0141215
Parent terms: is a hydrolase activity, acting on ester bonds
